GO term: sphingosine biosynthetic process
Species: Xenopus laevis
Database: Gene Ontology annotations
Description: The chemical reactions and pathways resulting in the formation of sphingosine (sphing-4-enine), trans-D-erytho-2-amino-octadec-4-ene-1,3-diol, a long chain amino diol sphingoid base that occurs in most sphingolipids in animal tissues.
Identifier: GO:0046512
Synonyms: sphingosine anabolism; sphingosine biosynthesis; sphingosine formation; sphingosine synthesis
Parent terms: is a sphingosine metabolic process; is a diol biosynthetic process; is a sphingoid biosynthetic process
Aspect: biological process
Evidence codes: IEA electronic annotation

Genes annotated directly: acts upstream of or within, IEA (5):
- acer2.S (alkaline ceramidase 2 S homeolog)
- acer3.L (alkaline ceramidase 3 L homeolog)
- acer2.L (alkaline ceramidase 2 L homeolog)
- acer3.S (alkaline ceramidase 3 S homeolog)
- acer1.L (alkaline ceramidase 1 L homeolog)
